peroxisome biogenesis disorder 9B
Homo sapiens, GenCC gene-disease validity submissions

Identifier: MONDO:0013945

Genes (1):
- PEX7 (peroxisomal biogenesis factor 7): moderate (autosomal recessive, Ambry Genetics); strong (autosomal recessive, Labcorp Genetics (formerly Invitae)) PMID:7541833 PMID:12325024; definitive (autosomal recessive, G2P) PMID:9090381 PMID:9090382
